Organism: Homo sapiens
Source: PTMsigDB
Category: kinase substrate sites curated by PhosphoSitePlus

Substrates and sites (34):
- AMBRA1 (autophagy and beclin 1 regulator 1): S635; S465
- ATG101 (autophagy related 101): S203; S11
- ATG13 (autophagy related 13): S355; S389
- ATG14 (autophagy related 14): S29
- ATG16L1 (autophagy related 16 like 1): S278
- ATG4B (autophagy related 4B cysteine peptidase): S316
- ATG9A (autophagy related 9A): S761; S14
- BECN1 (beclin 1): S30; S337; S96; S15; S279
- BNIP3 (BCL2 interacting protein 3): S17
- BNIP3L (BCL2 interacting protein 3 like): S35
- CDC37 (cell division cycle 37, HSP90 cochaperone): S339
- DENND3 (DENN domain containing 3): S490; S472
- ENO1 (enolase 1): S282; S115
- FBP1 (fructose-bisphosphatase 1): S88; S63
- FLCN (folliculin): S406; S537; S542
- FLII (FLII actin remodeling protein): S64
- FUNDC1 (FUN14 domain containing 1): S17
- HK1 (hexokinase 1): S124; S364
- MAD1L1 (mitotic arrest deficient 1 like 1): S546
- NR3C2 (nuclear receptor subfamily 3 group C member 2): S843
- PFKM (phosphofructokinase, muscle): S762; S74
- PIK3C3 (phosphatidylinositol 3-kinase catalytic subunit type 3): S249
- PRKN (parkin RBR E3 ubiquitin protein ligase): S108
- RB1CC1 (RB1 inducible coiled-coil 1): S986; S943; S1323
- RIPK1 (receptor interacting serine/threonine kinase 1): T337; S296; S335; S291; S345; S357; S389; S320; S333; S346; S262
- RPTOR (regulatory associated protein of MTOR complex 1): S792; S877; S855; S859; S863
- SDCBP (syndecan binding protein): S60; S6
- SEC16A (SEC16 homolog A, endoplasmic reticulum export factor): S846
- SEC23A (SEC23 homolog A, COPII component): S207; T405
- SEC23B (SEC23 homolog B, COPII component): S186
- SESN2 (sestrin 2): S254; S73
- SMCR8 (SMCR8-C9orf72 complex subunit): S400; S562; S492; T666
- STING1 (stimulator of interferon response cGAMP interactor 1): S366
- YAP1 (Yes1 associated transcriptional regulator): S227

Kinase: ULK1 (unc-51 like autophagy activating kinase 1)
